Organism: Homo sapiens
Source: miEAA, NPInter mature

microRNAs (11):
hsa-miR-15b-5p, hsa-miR-2115-3p, hsa-miR-361-3p, hsa-miR-548l, hsa-miR-548n, hsa-miR-574-3p, hsa-miR-576-3p, hsa-miR-592, hsa-miR-597-5p, hsa-miR-759, hsa-miR-767-3p

microRNA set: IFNGR2
